Organism: Caenorhabditis elegans
Source: Gene Ontology annotations
Aspect: biological process
Evidence codes: IGI genetic interaction

Genes annotated directly (1):
- drag-1 (Repulsive guidance molecule B homolog drag-1): involved in, IGI with daf-7 PMID:20534671

Further genes annotated to more specific terms (11):
- daf-4 (Cell surface receptor daf-4;Serine/threonine-protein kinase receptor;receptor protein serine/threonine kinase)
- daf-5 (Ski protein homolog)
- lon-1 (Protein lon-1;SCP domain-containing protein)
- lon-2 (LONg)
- png-1 (Peptide-N(4)-(N-acetyl-beta-glucosaminyl)asparagine amidase)
- sma-9 (Transcription factor sma-9)
- spg-20 (Inheritance of peroxisomes protein 1)
- sut-6 (FHA domain-containing protein)
- tsp-14 (Tetraspanin-14)
- tsp-21 (Tetraspanin-21)
- unc-40 (Netrin receptor unc-40)

GO term: regulation of BMP signaling pathway
Any process that modulates the frequency, rate or extent of the activity of any BMP receptor signaling pathway.
Identifier: GO:0030510
Synonyms: regulation of BMP signalling pathway; regulation of bone morphogenetic protein signaling pathway; regulation of bone morphogenetic protein signalling pathway
Parent terms: is a regulation of transmembrane receptor protein serine/threonine kinase signaling pathway; is a regulation of cellular response to growth factor stimulus
Regulates: regulates BMP signaling pathway
Child terms with annotated genes: positive regulation of BMP signaling pathway (6); negative regulation of BMP signaling pathway (6)
